L Methionine
Homo sapiens, Enrichr library MAGMA Drugs and Diseases

Set type: genes mapped to variants associated with a trait
Resource: https://github.com/nybell/drugsets/tree/main/DATA/GENESETS

Genes (10):
- ALDH1L1 (aldehyde dehydrogenase 1 family member L1)
- BHMT (betaine--homocysteine S-methyltransferase)
- BHMT2 (betaine--homocysteine S-methyltransferase 2)
- CBS (cystathionine beta-synthase)
- CPS1 (carbamoyl-phosphate synthase 1)
- GNMT (glycine N-methyltransferase)
- METAP2 (methionyl aminopeptidase 2)
- MTR (5-methyltetrahydrofolate-homocysteine methyltransferase)
- MTRR (5-methyltetrahydrofolate-homocysteine methyltransferase reductase)
- PSPH (phosphoserine phosphatase)
